microRNA set: haptoglobin-hemoglobin complex (GO:0031838)
Species: Mus musculus
Database: miEAA, GO Annotations indirect mature

microRNAs (1):
- mmu-miR-122-5p
